Relations of Saccharomyces cerevisiae MRX3 in curated interaction databases, through Pathway Commons

MRX3 interacts with COX20 (BioGRID) [PMID 27550809]; MIC10 (BioGRID) [PMID 22114354]; NAB2 (BioGRID) [PMID 19840948].